Organism: Caenorhabditis elegans
Source: WormEnrichr library GO Biological Process AutoRIF
Set type: genes linked to the term through PubMed papers that mention both

Genes (18):
atg-13 atg-16.2 bec-1 daf-16 dyn-1 elt-2 hlh-30 hyl-2 lars-1 lgg-1 mdl-1 mml-1 mxl-2 prmt-1 rpn-10 skn-1 spr-4 xpo-1

Gene list: autophagy of nucleus (GO:0044804)
